regulation of mRNA catabolic process
Mus musculus, Gene Ontology annotations

Any process that modulates the rate, frequency, or extent of a mRNA catabolic process, the chemical reactions and pathways resulting in the breakdown of RNA, ribonucleic acid, one of the two main type of nucleic acid, consisting of a long, unbranched macromolecule formed from ribonucleotides joined in 3',5'-phosphodiester linkage.

Identifier: GO:0061013
Parent terms: is a regulation of catabolic process; is a regulation of gene expression; is a regulation of mRNA metabolic process
Regulates: regulates mRNA catabolic process
Child terms with annotated genes: regulation of mRNA stability (194); regulation of nuclear-transcribed mRNA poly(A) tail shortening (14); positive regulation of mRNA catabolic process (116); regulation of deadenylation-dependent decapping of nuclear-transcribed mRNA (2); negative regulation of mRNA catabolic process (84); regulation of mitochondrial mRNA catabolic process (2); regulation of nuclear-transcribed mRNA catabolic process, nonsense-mediated decay (16)
Aspect: biological process
Evidence codes: IDA direct assay

Genes annotated directly (1):
- Mir466l (microRNA 466l): acts upstream of or within, IDA PMID:20410487

Further genes annotated to more specific terms (215):
Gtsf1 Zfp36 Tardbp Btg2 Piwil2 Dhx34 Samd4b Elavl4 Pabpn1l Patl2 Apex1 Fastkd2 Rbm24 Pkp1 Ikbke Tnrc6b Alkbh5 Cirbp Fto Trim71 Rock1 Zar1 Mir451a Tent4a CK137956
Tent5b Vegfa Magohb Zfp36l1 Cnot6l Ttc5 Secisbp2 Larp1 Csdc2 Mex3d Axin2 Parn Tirap Dcps Epha4 Mir196a-1 Hnrnpa0 Boll Thrap3 Tent5c Fxr2 Upf1 Dnd1 Mapk9 Gigyf2
Prrc2a Cacng7 Cnot4 Noct Rbm33 Cnot3 Eif4a3l1 Fxr1 Rbm8a Cfap161 Tut4 Lsm1 Syncrip Rnasel Tbrg4 Igf2bp2 Nbas Gtpbp1 Pabpc4 Zfp36l2 Igf2bp3 Pde12 Dcaf12 Meioc Tnrc6c
Hnrnpab Eif4a3 Traf2 Samd4 Plekhn1 Pnpt1 Qki Slc11a1 Piwil1 Tnrc6a Dcp2 Casc3 Fastk Csde1 Fus Mapk8 Upf3a Rbx1 Nrde2 Cnot9 Gdnf Helz Taf15 Ago3 Dcp1a
Cnot7 Fastkd5 Mettl3 Tut1 Cryz Rbm47 Fbll1 Mir196a-2 Pkp3 Mir196b Rock2 Zc3h12c Pan3 Vip Rc3h2 Magoh Mtor Cnot1 Eif4a3l2 Mlh1 Pum2 Ybx1 Pan2 Hnrnpu Angel2
Rbm46 Adarb2 Dicer1 Igf2bp1 Tent4b Fastkd1 Mapkapk2 L1td1 Dazl Caprin1 Dhx36 Pum1 Paip1 Zc3hav1 Cnot2 Cul4a Nanos1 Zc3h12b Khnyn Dis3l2 Srsf1 E2f1 A1cf Apobec1 Ybx2
Traf5 Pcbp4 Mir7578 Fam76b Prr5l Dhx9 Cnot6 Arid5a Scgb1a1 Ythdf3 Pias4 Nicol1 Patl1 Vim Mettl16 Khsrp Stat3 Zc3h12a Larp4b Lrpprc Tent5a Dcp1b Piwil4 Rbm38 Npm1
Pnldc1 Calcr Celf1 Mettl14 Mov10 Tob1 Ago2 Nanos3 Eif4enif1 Mir451b Myd88 Nanos2 Carhsp1 Zfp36l3 Elavl1 Ago1 Brf1 Mir144 Senp1 Nynrin Rida Hnrnpd Ythdf1 Tut7 Rbm10
Ythdf2 Fastkd3 Tent5d Jak2 Pabpc1 Cnot8 Slirp Cpeb3 Pabpn1 Rc3h1 Zc3h14 Traf3ip2 Prrc2b Zc3h12d Fmr1
